# CHEMBL278751

Organism: Homo sapiens
Source: DSigDB
Evidence: PubChem bioassay activity

Targets (3):
- CYP1A2 (cytochrome P450 family 1 subfamily A member 2)
- TDP1 (tyrosyl-DNA phosphodiesterase 1): Potency 14.9631 uM
- TSHR (thyroid stimulating hormone receptor): Potency 31.6228 uM
